Mycobacterium tuberculosis H37Rv: curated Gene Ontology annotations (part 7 of 12)
Source: UniProt-GOA
Evidence codes: EXP inferred from experiment; HDA high-throughput direct assay; HEP high-throughput expression pattern; IC inferred by curator; IDA direct assay; IEP expression pattern; IGC genomic context; IGI genetic interaction; IMP mutant phenotype; IPI physical interaction; ISS sequence or structural similarity; NAS non-traceable author statement; TAS traceable author statement

extracellular region (cellular component, GO:0005576)
- Rv1812c (NADH dehydrogenase-like protein Rv1812c): located in, HDA PMID:17443846
- cobD (Cobalamin biosynthesis protein CobD): located in, HDA PMID:17443846
- rpfB: located in, IDA PMID:12410821; located in, HDA PMID:21148733
- prcB: located in, HDA PMID:17443846; located in, IDA PMID:17849409
- Rv3193c (UPF0182 protein Rv3193c): located in, HDA PMID:17443846
- Rv3201c (DNA 3'-5' helicase): located in, HDA PMID:17443846
- Rv0064 (UPF0182 protein Rv0064): located in, HDA PMID:17443846; located in, HDA PMID:21148733
- RVBD_0192 (L,D-transpeptidase 4): located in, HDA PMID:17443846
- Rv0477 (Uncharacterized protein Rv0477): located in, HDA PMID:17443846
- lppM (Protein LppM): located in, EXP PMID:27568926
- pta (Phosphate acetyltransferase): located in, HDA PMID:17443846
- devR: located in, IDA PMID:10970762
- Rv0876c (Uncharacterized protein Rv0876c): located in, HDA PMID:17443846; located in, HDA PMID:21148733
- parB: located in, HDA PMID:17443846
- katG: located in, HDA PMID:17443846
- Rv3722c: located in, HDA PMID:17443846
- Rv1836c (Uncharacterized protein Rv1836c): located in, HDA PMID:21148733
- corA: located in, HDA PMID:21148733
- Rv0455c (Conserved protein): located in, HDA PMID:17443846
- Rv2140c: located in, HDA PMID:17443846
- plcB: located in, IDA PMID:18658266
- mmpL4 (Siderophore exporter MmpL4): located in, HDA PMID:21148733
- mtc28 (Proline-rich 28 kDa antigen): located in, HDA PMID:17443846
- glnA1: located in, HDA PMID:17443846; located in, IDA PMID:17849409; located in, IDA PMID:7937767
- trxA: located in, HDA PMID:17443846
- ggtB (Probable gamma-glutamyltranspeptidase GgtB (Gamma-glutamyltransferase) (Glutamyl transpeptidase)): located in, HDA PMID:21148733
- aceE: located in, HDA PMID:17443846
- Rv1887 (DUF7159 domain-containing protein): located in, HDA PMID:17443846; located in, HDA PMID:21148733
- Rv1186c (PucR C-terminal helix-turn-helix domain-containing protein): located in, HDA PMID:17443846
- pgk (Phosphoglycerate kinase): located in, HDA PMID:17443846
- Rv1910c (UPF0098 protein Rv1910c): located in, HDA PMID:17443846
- Rv1371 (Cytochrome b5 heme-binding domain-containing protein): located in, HDA PMID:17443846
- espC: located in, EXP PMID:21427227; located in, EXP PMID:19682254
- ppiA: located in, HDA PMID:17443846
- recC (RecBCD enzyme subunit RecC): located in, HDA PMID:17443846
- esxW (ESAT-6-like protein EsxW): located in, EXP PMID:12919853
- hip1: located in, HDA PMID:17443846
- mmpS2 (Probable transport accessory protein MmpS2): located in, HDA PMID:17443846; located in, HDA PMID:21148733
- glnH (Solute-binding protein family 3/N-terminal domain-containing protein): located in, HDA PMID:17443846
- Rv2006: located in, HDA PMID:17443846
- Rv3253c (Possible cationic amino acid transport integral membrane protein): located in, HDA PMID:21148733
- Rv0559c (Uncharacterized protein Rv0559c): located in, HDA PMID:17443846
- dhmA2 (Haloalkane dehalogenase 2): located in, HDA PMID:17443846
- mce1D (Mce-family protein Mce1D): located in, HDA PMID:17443846; located in, HDA PMID:21148733
- rpfE (Resuscitation-promoting factor RpfE): located in, IDA PMID:12410821; located in, HDA PMID:17443846
- tpx: located in, HDA PMID:17443846
- mpt64: located in, IDA PMID:9169770; located in, HDA PMID:17443846
- fadA4 (Probable acetyl-CoA acetyltransferase): located in, HDA PMID:17443846
- PPE15 (PPE family protein PPE15): located in, EXP PMID:38408543
- esxP (ESAT-6-like protein EsxP): located in, EXP PMID:12919853; located in, IDA PMID:16973880
- Rv2639c (UPF0060 membrane protein Rv2639c): located in, HDA PMID:21148733
- espD: located in, EXP PMID:22155774
- nuoN (NADH-quinone oxidoreductase subunit N): located in, HDA PMID:17443846
- esxK (ESAT-6-like protein EsxK): located in, HDA PMID:17443846; located in, EXP PMID:12919853; located in, IDA PMID:16973880
- Rv2994 (Uncharacterized MFS-type transporter Rv2994): located in, HDA PMID:17443846
- PE_PGRS1 (PE-PGRS family protein PE_PGRS1): located in, EXP PMID:36584479
- Rv3031 (Probable 1,4-alpha-glucan branching enzyme Rv3031): located in, HDA PMID:17443846
- rpiB: located in, HDA PMID:17443846
- ndkA: located in, HDA PMID:17443846
- Rv1869c (Probable reductase): located in, HDA PMID:17443846
- PE_PGRS3: located in, EXP PMID:30192424
- esxG: located in, IDA PMID:16973880; located in, HDA PMID:17443846
- PE5: located in, EXP PMID:26729876
- eccCb1: located in, IDA PMID:14557536
- lpqH: located in, EXP PMID:16098710
- fbpB: located in, IDA PMID:9169770; located in, HDA PMID:17443846; located in, HDA PMID:21148733
- Rv3354 (DUF732 domain-containing protein): located in, HDA PMID:17443846
- pknE: located in, HDA PMID:21148733
- lpqB (Lipoprotein LpqB): located in, HDA PMID:17443846
- lppC: located in, HDA PMID:17443846
- Rv3103c (Hypothetical proline-rich protein): located in, HDA PMID:21148733
- Rv1728c (ARB-07466-like C-terminal domain-containing protein): located in, HDA PMID:21148733
- Rv1891 (Conserved protein): located in, HDA PMID:17443846; located in, HDA PMID:21148733
- Rv2563 (Uncharacterized ABC transporter permease Rv2563): located in, HDA PMID:17443846
- Rv2060 (Possible conserved integral membrane protein): located in, HDA PMID:17443846
- secY (Protein translocase subunit SecY): located in, HDA PMID:17443846
- mce1B (Mce-family protein Mce1B): located in, HDA PMID:17443846; located in, HDA PMID:21148733
- serC (Phosphoserine aminotransferase): located in, HDA PMID:17443846
- cfp6 (Low molecular weight protein antigen 6): located in, HDA PMID:17443846
- Rv0219 (Probable conserved transmembrane protein): located in, HDA PMID:17443846
- lppX: located in, HDA PMID:21148733; located in, EXP PMID:10678905
- drrC (Probable doxorubicin resistance ABC transporter permease protein DrrC): located in, HDA PMID:21148733
- CBD2: located in, EXP PMID:37879252
- lpqL: located in, HDA PMID:21148733
- Rv3428c (Putative transposase Rv3428c): located in, HDA PMID:17443846
- Rv1157c (Conserved ala-, pro-rich protein): located in, HDA PMID:21148733
- Rv3779: located in, HDA PMID:21148733
- lpqW (Probable monoacyl phosphatidylinositol tetramannoside-binding protein LpqW): located in, HDA PMID:17443846
- mce1C (Mce-family protein Mce1C): located in, HDA PMID:21148733
- narG: located in, HDA PMID:17443846
- cut6: located in, HDA PMID:21148733
- blaC: located in, IDA PMID:9624479; located in, HDA PMID:17443846; located in, HDA PMID:21148733
- pstS3: located in, HDA PMID:17443846
- pecA: located in, ISS
- ptpA: located in, IDA PMID:10986245; located in, EXP PMID:12066895; located in, EXP PMID:18474358
- pknD: located in, HDA PMID:21148733
- cysK1: located in, HDA PMID:17443846
- lprQ (L,D-transpeptidase 5): located in, HDA PMID:21148733
- ctpA: located in, HDA PMID:21148733
- ctaC (Cytochrome c oxidase subunit 2): located in, HDA PMID:17443846; located in, HDA PMID:21148733
- Rv0517 (Acyltransferase 3 domain-containing protein): located in, HDA PMID:21148733
- Rv0412c (Possible conserved membrane protein): located in, HDA PMID:21148733
- esxA: located in, HDA PMID:17443846; located in, EXP PMID:16048998; located in, EXP PMID:16030141
- mpt63 (Immunogenic protein MPT63): located in, IDA PMID:9169770; located in, HDA PMID:17443846
- esxJ (ESAT-6-like protein EsxJ): located in, EXP PMID:12919853; located in, IDA PMID:16973880
- Rv3654c: located in, EXP PMID:20454556
- ahcY: located in, HDA PMID:17443846; located in, IDA PMID:17849409
- Rv1815 (Uncharacterized protein Rv1815): located in, HDA PMID:17443846
- Rv2190c (Probable endopeptidase Rv2190c): located in, HDA PMID:17443846
- lipU: located in, EXP PMID:28327423
- folD (Bifunctional protein FolD): located in, HDA PMID:17443846
- Rv2314c (Metalloprotease TldD/E C-terminal domain-containing protein): located in, HDA PMID:17443846
- ansP1 (L-asparagine permease 1): located in, HDA PMID:21148733
- Rv3364c: located in, EXP PMID:22275911
- proX (ABC-type glycine betaine transport system substrate-binding domain-containing protein): located in, HDA PMID:17443846
- lppJ (Putative lipoprotein LppJ): located in, HDA PMID:17443846; located in, HDA PMID:21148733
- Rv3835 (Uncharacterized membrane protein Rv3835): located in, HDA PMID:17443846; located in, HDA PMID:21148733
- Rv0526 (Thioredoxin domain-containing protein): located in, HDA PMID:17443846
- pstS1: located in, HDA PMID:17443846; located in, HDA PMID:21148733
- Rv2525c (Putative peptidoglycan hydrolase Rv2525c): located in, EXP PMID:16952959
- Rv0309 (L,D-TPase catalytic domain-containing protein): located in, HDA PMID:17443846
- Rv1707 (STAS domain-containing protein): located in, HDA PMID:21148733
- Rv1591 (Uncharacterized protein Rv1591): located in, HDA PMID:21148733
- Rv1648 (Probable transmembrane protein): located in, HDA PMID:21148733
- fadA3 (Probable beta-ketoacyl CoA thiolase FadA3): located in, HDA PMID:17443846
- mce1F (Mce-family protein Mce1F): located in, HDA PMID:17443846; located in, HDA PMID:21148733
- tuf: located in, IDA PMID:17849409
- Rv0472c (Uncharacterized HTH-type transcriptional regulator Rv0472c): located in, HDA PMID:17443846
- Rv2599 (Uncharacterized protein Rv2599): located in, HDA PMID:21148733
- rtcB: located in, HDA PMID:17443846
- PPE11 (PPE family protein PPE11): located in, HDA PMID:17443846; located in, HDA PMID:21148733
- fumC: located in, HDA PMID:17443846
- Rv2074: located in, HDA PMID:17443846
- lpqR (D-alanyl-D-alanine dipeptidase): located in, HDA PMID:17443846
- ripA: located in, HDA PMID:17443846; located in, EXP PMID:17919286; located in, EXP PMID:26933057
- Rv3369 (Pyridoxamine 5'-phosphate oxidase N-terminal domain-containing protein): located in, HDA PMID:17443846
- Rv3587c (Probable conserved membrane protein): located in, HDA PMID:17443846
- dnaK: located in, HDA PMID:17443846; located in, IDA PMID:17849409
- mce2F (Mce-family protein Mce2F): located in, HDA PMID:21148733
- mmpL1 (Probable transport protein MmpL1): located in, HDA PMID:17443846; located in, HDA PMID:21148733
- cut7: located in, HDA PMID:17443846; located in, HDA PMID:21148733; located in, EXP PMID:9673225
- Rv2113 (Probable integral membrane protein): located in, HDA PMID:21148733
- fadE5: located in, HDA PMID:17443846
- Rv1269c (Protein Rv1269c): located in, HDA PMID:17443846
- garA: located in, HDA PMID:17443846
- lpqE (Putative lipoprotein LpqE): located in, HDA PMID:17443846; located in, HDA PMID:21148733
- pknA: located in, HDA PMID:17443846
- mycP3 (Mycosin-3): located in, HDA PMID:17443846
- TB8.4 (Low molecular weight T-cell antigen TB8.4): located in, HDA PMID:17443846; located in, HDA PMID:21148733
- Rv1096 (NodB homology domain-containing protein): located in, HDA PMID:21148733
- Rv1435c (Probable conserved proline, glycine, valine-rich secreted protein): located in, HDA PMID:17443846; located in, HDA PMID:21148733
- bacA (Hydrophilic compounds import ATP-binding/permease protein BacA): located in, HDA PMID:21148733
- Rv1382 (PH domain-containing protein): located in, HDA PMID:17443846
- Rv2264c (Conserved hypothetical proline rich protein): located in, HDA PMID:21148733
- Rv2067c: located in, IDA PMID:38129415
- Rv0315 (GH16 domain-containing protein): located in, HDA PMID:17443846
- PPE63 (Esterase PPE63): located in, EXP PMID:37156406
- Rv2253 (Secreted protein): located in, HDA PMID:17443846
- Rv0446c (Possible conserved transmembrane protein): located in, HDA PMID:17443846
- Rv0999 (DUF5642 domain-containing protein): located in, HDA PMID:17443846
- lprF: located in, HDA PMID:21148733
- Rv1488 (Uncharacterized protein Rv1488): located in, HDA PMID:17443846
- moaC1 (Cyclic pyranopterin monophosphate synthase 1): located in, HDA PMID:17443846
- Rv2672 (Possible secreted protease): located in, HDA PMID:17443846
- trpD (Anthranilate phosphoribosyltransferase): located in, HDA PMID:17443846
- mmpS1 (Probable transport accessory protein MmpS1): located in, IDA PMID:20585611
- Rv0063 (FAD-binding PCMH-type domain-containing protein): located in, HDA PMID:17443846
- groEL2: located in, EXP PMID:24830429
- Rv0140 (DUF427 domain-containing protein): located in, HDA PMID:17443846
- icl: located in, IDA PMID:17849409
- Rv0199 (Probable conserved membrane protein): located in, HDA PMID:21148733
- lppW (Putative lipoprotein LppW): located in, HDA PMID:17443846; located in, HDA PMID:21148733
- lppO (Putative lipoprotein LppO): located in, HDA PMID:21148733
- Rv0501 (Uncharacterized protein Rv0501): located in, HDA PMID:17443846
- lpdC: located in, HDA PMID:17443846; located in, IDA PMID:17849409
- PPE41: located in, HDA PMID:17443846; located in, EXP PMID:17076665; located in, EXP PMID:22340629
- fba: located in, HDA PMID:17443846; located in, IDA PMID:17849409
- esxN (ESAT-6-like protein EsxN): located in, HDA PMID:17443846; located in, EXP PMID:22925462; located in, EXP PMID:22340629
- Rv3402c (Protein Rv3402c): located in, HDA PMID:17443846
- ansP2 (L-asparagine permease 2): located in, HDA PMID:21148733
- fbpA: located in, IDA PMID:9169770; located in, HDA PMID:17443846; located in, IDA PMID:17849409
- lprG: located in, EXP PMID:21762531
- mpt51: located in, HDA PMID:17443846
- rpfC (Resuscitation-promoting factor RpfC): located in, IDA PMID:12410821
- ilvX (Putative acetolactate synthase large subunit IlvX): located in, HDA PMID:17443846
- Rv0787 (Metallo-beta-lactamase superfamily protein,putative): located in, HDA PMID:17443846
- ansA: located in, EXP PMID:24586151
- mmpL5 (Siderophore exporter MmpL5): located in, HDA PMID:21148733
- Rv1004c (Probable membrane protein): located in, HDA PMID:21148733
- bfrB: located in, HDA PMID:17443846
- Rv0075 (cysteine-S-conjugate beta-lyase): located in, HDA PMID:17443846
- Rv1779c (Possible integral membrane protein): located in, HDA PMID:21148733
- esxO (ESAT-6-like protein EsxO): located in, HDA PMID:17443846; located in, EXP PMID:12919853; located in, IDA PMID:16973880
- PPE20 (Uncharacterized PPE family protein PPE20): located in, EXP PMID:26729876
- Rv2240c: located in, HDA PMID:21148733
- pepA (PDZ domain-containing protein): located in, IDA PMID:10417166; located in, HDA PMID:17443846; located in, HDA PMID:21148733
- Rv1158c (Conserved hypothetical ala-, pro-rich protein): located in, HDA PMID:17443846
- Rv3090 (Protease Rv3090): located in, HDA PMID:21148733
- mce1A: located in, HDA PMID:21148733
- ssb: located in, HDA PMID:17443846
- ribBA (Riboflavin biosynthesis protein RibBA): located in, HDA PMID:17443846
- Rv0175 (Probable conserved Mce associated membrane protein): located in, HDA PMID:21148733
- Rv1567c (Probable hypothetical membrane protein): located in, HDA PMID:21148733
- lppB (Putative lipoprotein LppB): located in, HDA PMID:17443846
- Rv1810 (DUF732 domain-containing protein): located in, HDA PMID:17443846
- narI (Nitrate reductase-like protein NarX): located in, HDA PMID:21148733
- tkt (Transketolase): located in, HDA PMID:17443846
- Rv1804c (DUF732 domain-containing protein): located in, HDA PMID:17443846
- pra (Proline-rich antigen homolog): located in, HDA PMID:21148733
- sodB: located in, IDA PMID:828161; located in, HDA PMID:17443846; located in, EXP PMID:9933629
- mpt83 (Cell surface glycolipoprotein MPT83): located in, HDA PMID:17443846; located in, ISS
- Rv3423.1: located in, EXP PMID:26476134
- esxL (ESAT-6-like protein EsxL): located in, HDA PMID:17443846; located in, IDA PMID:16973880
- erp: located in, IDA PMID:7496523; located in, IDA PMID:9784137
- mpt70 (Immunogenic protein MPT70): located in, HDA PMID:17443846
- senX3: located in, HDA PMID:17443846
- PE35: located in, HDA PMID:17443846
- Rv1635c (Probable mannosyltransferase. Probable conserved transmembrane protein): located in, HDA PMID:21148733
- Rv1352 (Uncharacterized protein Rv1352): located in, HDA PMID:17443846
- RVBD_0203 (Heme-binding protein Rv0203): located in, EXP PMID:21383189
- Rv0996 (Probable conserved transmembrane protein): located in, HDA PMID:17443846
- bfr: located in, HDA PMID:17443846
- sapM: located in, IDA PMID:11073936; located in, IDA PMID:15753315; located in, HDA PMID:17443846
- lprA: located in, HDA PMID:17443846
- rpfD (Resuscitation-promoting factor RpfD): located in, IDA PMID:12410821
- vapB32 (Antitoxin VapB32): located in, EXP PMID:23345537
- celA1: located in, HDA PMID:17443846
- Rv1906c (Rv1352-like extracellular domain-containing protein): located in, HDA PMID:17443846
- lprE (Putative lipoprotein LprE): located in, HDA PMID:17443846
- lipM (Probable carboxylic ester hydrolase LipM): located in, HDA PMID:21148733
- eccB3 (ESX-3 secretion system ATPase EccB3): located in, HDA PMID:17443846
- htpX (Protease HtpX homolog): located in, HDA PMID:17443846
- espR: located in, IDA PMID:18685700; located in, HDA PMID:17443846
- Rv3630 (Uncharacterized protein Rv3630): located in, IDA PMID:20585611
- lprK (Possible Mce-family lipoprotein LprK (Mce-family lipoprotein Mce1E)): located in, HDA PMID:17443846; located in, HDA PMID:21148733
- lpqU (Transglycosylase SLT domain-containing protein): located in, IDA PMID:20585611
- Rv2966c: located in, EXP PMID:25824946
- wag22: located in, HDA PMID:17443846
- mmpL10 (Acyltrehalose exporter MmpL10): located in, HDA PMID:17443846
- Rv3655c: located in, EXP PMID:20454556
- asnB (Putative asparagine synthetase [glutamine-hydrolyzing]): located in, HDA PMID:17443846
- Rv3267 (Conserved protein (CPSA-related protein)): located in, HDA PMID:17443846; located in, HDA PMID:21148733
- esxB: located in, IDA PMID:9846755; located in, HDA PMID:17443846; located in, EXP PMID:15378760
- secA1: located in, HDA PMID:17443846
- Rv3194c (endopeptidase La): located in, HDA PMID:17443846
- Rv1885c: located in, IDA PMID:15654875; located in, IDA PMID:17146044; located in, EXP PMID:15654876
- fbpC: located in, HDA PMID:17443846; located in, IDA PMID:17849409
- Rv0072 (Uncharacterized ABC transporter permease Rv0072): located in, HDA PMID:21148733
- cas10 (CRISPR system single-strand-specific deoxyribonuclease Cas10/Csm1 (subtype III-A)): located in, HDA PMID:17443846
- pckG (Phosphoenolpyruvate carboxykinase [GTP]): located in, HDA PMID:17443846
- Rv2575 (Uncharacterized protein Rv2575): located in, HDA PMID:17443846
- cfp32 (Putative glyoxylase CFP32): located in, EXP PMID:14638775
- PE6 (PE family protein PE6): located in, EXP PMID:34322125
- PE15: located in, HDA PMID:17443846; located in, EXP PMID:26729876
- lpqD (Probable conserved lipoprotein LpqD): located in, HDA PMID:21148733
- cbs (Probable cystathionine beta-synthase Rv1077): located in, HDA PMID:17443846
- PPE10 (PPE family protein PPE10): located in, EXP PMID:19602152
- Rv1230c (Transglycosylase SLT domain-containing protein): located in, HDA PMID:21148733
- ldtA: located in, HDA PMID:17443846; located in, HDA PMID:21148733
- Rv3627c (Carboxypeptidase Rv3627c): located in, HDA PMID:17443846
- Rv3899c (Tat (Twin-arginine translocation) pathway signal sequence containing protein): located in, HDA PMID:17443846
- Rv0917 (Uncharacterized transporter Rv0917): located in, HDA PMID:21148733
- lprI: located in, HDA PMID:17443846
- gap: located in, HDA PMID:17443846
- rocE (Probable cationic amino acid transport integral membrane protein RocE): located in, HDA PMID:21148733
- mprB: located in, HDA PMID:17443846
- Rv3725 (NAD-dependent epimerase/dehydratase domain-containing protein): located in, HDA PMID:17443846
- dctA (Probable C4-dicarboxylate-transport transmembrane protein DctA): located in, HDA PMID:21148733
- pstS2 (Phosphate-binding protein PstS 2): located in, HDA PMID:17443846
- pepD: located in, IDA PMID:10417166; located in, HDA PMID:21148733; located in, EXP PMID:21445360
- Rv2576c (Uncharacterized protein Rv2576c): located in, HDA PMID:17443846
- atpD (ATP synthase subunit beta): located in, HDA PMID:17443846
- Rv2040c (ABC transmembrane type-1 domain-containing protein): located in, HDA PMID:21148733
- pssA (CDP-diacylglycerol--serine O-phosphatidyltransferase): located in, HDA PMID:17443846
- lpqN (Lipoprotein LpqN): located in, HDA PMID:17443846; located in, HDA PMID:21148733; located in, EXP PMID:30118682
- Rv1899c (Uncharacterized protein Rv1899c): located in, HDA PMID:17443846
- espA: located in, IDA PMID:16030141; located in, IDA PMID:20585630; located in, EXP PMID:22155774
- rpfA (Resuscitation-promoting factor RpfA): located in, IDA PMID:12410821; located in, HDA PMID:17443846
- serB2: located in, EXP PMID:26984196
- tal (Transaldolase): located in, HDA PMID:17443846
- Rv1319c: located in, HDA PMID:21148733
- Rv2585c (Uncharacterized lipoprotein Rv2585c): located in, HDA PMID:17443846; located in, HDA PMID:21148733
- lpqQ (PknH-like extracellular domain-containing protein): located in, IDA PMID:20585611; located in, HDA PMID:17443846
- ald: located in, IDA PMID:1587598; located in, EXP PMID:10527947
- Rv2203 (Uncharacterized protein Rv2203): located in, HDA PMID:21148733
- fhaB: located in, HDA PMID:17443846
- ptpB: located in, EXP PMID:10986245
- Rv2231c: located in, EXP PMID:38698289
- sodC: located in, HDA PMID:21148733
- Rv0340 (Isoniazid-inducible protein IniB-like N-terminal domain-containing protein): located in, HDA PMID:17443846
- blaR (Peptidase M48 domain-containing protein): located in, HDA PMID:17443846
- dnaN: located in, HDA PMID:17443846
- tpiA: located in, HDA PMID:17443846
- glcB: located in, HDA PMID:17443846
- mmpS5 (Siderophore export accessory protein MmpS5): located in, HDA PMID:17443846; located in, HDA PMID:21148733
- cpnT: located in, EXP PMID:24753609
- qor (Enoyl reductase (ER) domain-containing protein): located in, HDA PMID:17443846
- Rv3901c (Possible membrane protein): located in, HDA PMID:21148733
- Rv0851c (Probable short-chain type dehydrogenase/reductase): located in, HDA PMID:17443846
- htpG (Chaperone protein HtpG): located in, HDA PMID:17443846
- rsdA (Anti-sigma-D factor RsdA): located in, HDA PMID:17443846; located in, HDA PMID:21148733
- icd-2: located in, HDA PMID:17443846
- Rv0312 (Conserved hypothetical proline and threonine rich protein): located in, HDA PMID:21148733
- acn: located in, HDA PMID:17443846
- PPE2: located in, EXP PMID:23448669
- Rv3209 (Conserved hypothetical threonine and proline rich protein): located in, HDA PMID:21148733
- mtb12 (Low molecular weight antigen MTB12): located in, HDA PMID:17443846
- groES: located in, HDA PMID:17443846
- eccB1 (ESX-1 secretion system ATPase EccB1): located in, HDA PMID:21148733
- Rv2401 (Uncharacterized protein): located in, HDA PMID:17443846
- Rv0178: located in, IDA PMID:20585611; located in, HDA PMID:21148733
- Rv0398c (Possible secreted protein): located in, HDA PMID:17443846
- cpsA (Possible conserved protein CpsA): located in, HDA PMID:17443846; located in, HDA PMID:21148733
- eno: located in, EXP PMID:37385399
- Rv3671c (Serine protease Rv3671c): located in, HDA PMID:17443846
- mpt53: located in, HDA PMID:17443846
- espB: located in, IDA PMID:17676952; located in, HDA PMID:17443846; located in, EXP PMID:23869560
- Rv0361 (Probable conserved membrane protein): located in, IDA PMID:20585611; located in, HDA PMID:21148733
- Rv2469c (HNH nuclease domain-containing protein): located in, HDA PMID:17443846
- mmpL9 (Probable transport protein MmpL9): located in, HDA PMID:21148733
- mviN (Probable peptidoglycan biosynthesis protein MviN): located in, HDA PMID:21148733
- leuA: located in, HDA PMID:17443846
- cut2: located in, HDA PMID:17443846; located in, HDA PMID:21148733; located in, EXP PMID:19225166
- fecB (Fe/B12 periplasmic-binding domain-containing protein): located in, HDA PMID:17443846
- enc: located in, EXP PMID:9596740
- lipY: located in, EXP PMID:21471225; located in, EXP PMID:31662454; located in, EXP PMID:29986895
- PPE34: located in, IDA PMID:11800581
- emrB (Multidrug resistance protein B homolog): located in, HDA PMID:21148733
- Rv1050 (Ketoreductase domain-containing protein): located in, HDA PMID:17443846
- eis: located in, EXP PMID:11401966
- apa: located in, HDA PMID:21148733; located in, EXP PMID:10531201
- espJ (ESX-1 secretion-associated protein EspJ): located in, EXP PMID:26228622
- esxH: located in, EXP PMID:24204276
- Rv1419 (Uncharacterized protein Rv1419): located in, HDA PMID:17443846; located in, HDA PMID:21148733
- PE_PGRS47: located in, EXP PMID:27562263

extracellular vesicle (cellular component, GO:1903561)
- glyQS: located in, EXP PMID:16212402; located in, EXP PMID:16342139; located in, EXP PMID:18563738

fatty acid synthase complex (cellular component, GO:0005835)
- fabD: part of, IDA PMID:16213523

host cell cytoplasm (cellular component, GO:0030430)
- lpqH: located in, EXP PMID:11123323
- ptpA: located in, EXP PMID:28811474; located in, EXP PMID:18474358
- esxA: located in, EXP PMID:20148899
- Rv3654c: located in, EXP PMID:20454556
- Rv3364c: located in, EXP PMID:22275911
- Rv2067c: located in, IDA PMID:38129415
- Rv3423.1: located in, EXP PMID:26476134
- Rv2966c: located in, EXP PMID:25824946
- Rv3655c: located in, EXP PMID:20454556
- ptpB: located in, IDA PMID:36227980
- PPE2: located in, EXP PMID:28071726

host cell endoplasmic reticulum (cellular component, GO:0044165)
- esxA: located in, EXP PMID:25356553
- esxB: located in, EXP PMID:25356553
- PE_PGRS5 (PE-PGRS family protein PE_PGRS5): located in, EXP PMID:29921671

host cell endosome lumen (cellular component, GO:0072493)
- devR: located in, IDA PMID:10970762

host cell mitochondrion (cellular component, GO:0033650)
- PE_PGRS45 (PE-PGRS family protein PE_PGRS45): located in, EXP PMID:37565603
- PPE15: located in, EXP PMID:38615303
- PE_PGRS1: located in, EXP PMID:36739922
- groEL2: located in, EXP PMID:28288970
- PE6: located in, EXP PMID:36258102; located in, EXP PMID:34322125
- Rv0547c (Fatty acyl-CoA reductase Rv0547c): located in, EXP PMID:38986924

host cell nucleus (cellular component, GO:0042025)
- ptpA: located in, EXP PMID:28811474
- Rv2067c: located in, IDA PMID:38129415
- Rv3423.1: located in, IDA PMID:26476134
- Rv2966c: located in, EXP PMID:25824946
- PE6: located in, EXP PMID:34322125
- PPE2: located in, EXP PMID:28071726

host cell plasma membrane (cellular component, GO:0020002)
- tlyA: located in, EXP PMID:20854656
- ptpB: is active in, IDA PMID:36227980

host cell surface (cellular component, GO:0044228)
- esxA: located in, EXP PMID:19265145; located in, EXP PMID:17486091; located in, EXP PMID:15973432
- ppa: located in, EXP PMID:27097115
- esxB: located in, EXP PMID:19265145; located in, EXP PMID:15973432

host extracellular region (cellular component, GO:0043655)
- eis: located in, EXP PMID:17259625

membrane (cellular component, GO:0016020)
- patA: located in, IDA PMID:12851411
- pstP: located in, IDA PMID:14575702

microvesicle (cellular component, GO:1990742)
- glyQS: located in, IEP PMID:19011622; located in, IEP PMID:19389847; located in, EXP PMID:22148876

outer membrane-bounded periplasmic space (cellular component, GO:0030288)
- ponA1: located in, IDA PMID:11802794

peptidoglycan-based cell wall (cellular component, GO:0009274)
- pgsA1: located in, IDA PMID:10889206
- tpx: located in, HDA PMID:20825248
- panD: located in, IDA PMID:17001646
- esxV (ESAT-6-like protein EsxV): located in, IDA PMID:15525680
- fbpB: located in, IDA PMID:8757831
- lppX: located in, HDA PMID:15525680; located in, HDA PMID:20825248
- Rv0805: located in, IDA PMID:19801656
- ddn: located in, HDA PMID:20825248
- cut6: located in, IDA PMID:19225166
- nuoG (NADH-quinone oxidoreductase subunit G): located in, HDA PMID:15525680; located in, HDA PMID:20825248
- esxA: located in, IDA PMID:7729876
- pstS1: located in, IDA PMID:1612766; located in, TAS
- fpg2: located in, HDA PMID:20825248
- ripA: located in, IDA PMID:17919286
- fgd1: located in, HDA PMID:20825248
- pgsA3: located in, IDA PMID:10889206
- dnaK: located in, IDA PMID:19470749
- sigA: located in, HDA PMID:20825248
- groEL2: located in, IDA PMID:19470749
- fbpA: located in, IDA PMID:8757831
- lprG: located in, TAS
- relA: located in, HDA PMID:15525680
- PE_PGRS33: located in, IDA PMID:15101979
- dao: located in, ISS
- mce1A: located in, IDA PMID:19019220
- hsp (SHSP domain-containing protein): located in, HDA PMID:20825248
- sapM: located in, IDA PMID:11073936
- ethA: located in, HDA PMID:15525680
- PE_PGRS11: located in, IDA PMID:20558725
- fbpC: located in, IDA PMID:8757831
- Rv0180c (DUF3533 domain-containing protein): located in, IDA PMID:20883740
- esxI (ESAT-6-like protein EsxI): located in, IDA PMID:15525680
- glcB: located in, IDA PMID:16677310
- cpnT: located in, HDA PMID:20825248

periplasmic space (cellular component, GO:0042597)
- oppA: located in, EXP PMID:38548954; located in, TAS
- lpqY: located in, IDA PMID:35775983
- sodB: located in, TAS
- mmcO: located in, EXP PMID:23772064
- dprE1 (Decaprenylphosphoryl-beta-D-ribose oxidase): located in, EXP PMID:25906160

phagocytic vesicle lumen (cellular component, GO:0097013)
- esxG: located in, TAS
- esxH: located in, TAS

pilus (cellular component, GO:0009289)
- mtp (Pilin): located in, IDA PMID:17360408
